Organism: Homo sapiens
Source: Gene Ontology annotations
Aspect: molecular function
Evidence codes: IPI physical interaction

Genes annotated directly (1):
- MYC (MYC proto-oncogene, bHLH transcription factor): enables, IPI with SKP2 PMID:12769844; IPI with FBXW7 PMID:15103331; IPI with FBXW7 PMID:15150404

GO term: SCF ubiquitin ligase complex binding
Binding to a SCF ubiquitin ligase complex.
Identifier: GO:1905761
Synonyms: CDL1 complex binding; CRL1 complex binding; Cul1-RING ubiquitin ligase complex binding; cullin-RING ligase 1 binding; SCF complex binding; Skp1/Cul1/F-box protein complex binding
Parent terms: is a protein-containing complex binding
